Leber plus disease
Mus musculus, Alliance of Genome Resources disease annotations

A syndrome characterized by Leber's hereditary optic neuropathy in combination with other serious systemic or neurological abnormalities.

Identifier: DOID:0111754
Synonyms: LHON plus disease
Parent terms: is a syndrome; is a Leber hereditary optic neuropathy
Child terms with annotated genes: Leber hereditary optic neuropathy and dystonia (1); Leber hereditary optic neuropathy with demyelinating disease of CNS (1)
Evidence codes: TAS traceable author statement

Associated genes (1):
- Prickle3 (prickle planar cell polarity protein 3): implicated, TAS (Prickle3<em1Mxg>) PMID:32516135

Further genes annotated to more specific terms (2):
- Mecr (mitochondrial trans-2-enoyl-CoA reductase)
- mt-Atp6 (ATP synthase 6, mitochondrial)
